Phenotype: increased duration of mitotic DNA damage checkpoint during cellular response to ionizing radiation
Species: Schizosaccharomyces pombe
Database: PomBase single-locus phenotype annotations
Description: A cell cycle checkpoint phenotype in which the duration of cell cycle arrest or delay due to regulation by any mitotic DNA damage checkpoint is greater than in wild type during a cellular response to ionizing radiation.
Identifier: FYPO:0003490
Synonyms: delayed mitotic DNA damage checkpoint deactivation during cellular response to ionizing radiation; increased duration of mitotic DNA damage checkpoint during cellular response to IR; prolonged mitotic DNA damage checkpoint during cellular response to ionizing radiation
Parent terms: is a increased duration of mitotic DNA damage checkpoint; is a abnormal mitotic cell cycle regulation during cellular response to ionizing radiation

Genes whose perturbation gives this phenotype (1):
- wdr70 (WD repeat-containing protein): wdr70delta (deletion, Western blot assay) PMID:27098497
